Organism: Homo sapiens
Source: miEAA, miRTarBase mature

microRNAs (56):
hsa-miR-3159, hsa-miR-138-5p, hsa-miR-548h-5p, hsa-miR-548am-5p, hsa-miR-26b-5p, hsa-miR-548ae-5p, hsa-miR-548a-5p, hsa-miR-15a-5p, hsa-miR-548as-5p, hsa-miR-3125, hsa-miR-548aq-5p, hsa-miR-16-5p, hsa-miR-548ar-5p, hsa-miR-6844, hsa-miR-548ay-5p, hsa-miR-548av-5p, hsa-miR-141-3p, hsa-miR-195-5p, hsa-miR-4272, hsa-miR-3121-3p, hsa-miR-559, hsa-miR-548i, hsa-miR-4729, hsa-miR-548k, hsa-miR-548p,
hsa-miR-548ap-5p, hsa-miR-548b-5p, hsa-miR-548ak, hsa-miR-630, hsa-miR-1468-3p, hsa-miR-877-5p, hsa-miR-138-2-3p, hsa-miR-27a-3p, hsa-miR-424-3p, hsa-miR-10a-3p, hsa-miR-199a-3p, hsa-miR-548ad-5p, hsa-miR-506-3p, hsa-miR-548l, hsa-miR-548au-5p, hsa-miR-3916, hsa-miR-4639-5p, hsa-miR-200a-3p, hsa-miR-548y, hsa-miR-8054, hsa-miR-548c-5p, hsa-miR-548ab, hsa-miR-548w, hsa-miR-548d-5p, hsa-miR-548bb-5p,
hsa-miR-375-3p, hsa-miR-548j-5p, hsa-miR-6859-5p, hsa-miR-509-3p, hsa-let-7b-5p, hsa-miR-548o-5p

microRNA set: YAP1
